Organism: Homo sapiens
Source: Enrichr library lncHUB lncRNA Co-Expression
Set type: genes whose expression correlates most with the named gene across public RNA-seq samples
Resource: https://amp.pharm.mssm.edu/lnchub/

Genes (100):
- ACTL6B (actin like 6B)
- ADGRA1 (adhesion G protein-coupled receptor A1)
- AMER3 (APC membrane recruitment protein 3)
- AP3B2 (adaptor related protein complex 3 subunit beta 2)
- APLP1 (amyloid beta precursor like protein 1)
- ARHGEF9 (Cdc42 guanine nucleotide exchange factor 9)
- ATCAY (ATCAY kinesin light chain interacting caytaxin)
- ATP1A3 (ATPase Na+/K+ transporting subunit alpha 3)
- B4GAT1 (beta-1,4-glucuronyltransferase 1)
- BEX1 (brain expressed X-linked 1)
- BEX2 (brain expressed X-linked 2)
- BRSK1 (BR serine/threonine kinase 1)
- BRSK2 (BR serine/threonine kinase 2)
- CACNG2 (calcium voltage-gated channel auxiliary subunit gamma 2)
- CAMK2B (calcium/calmodulin dependent protein kinase II beta)
- CDK5R2 (cyclin dependent kinase 5 regulatory subunit 2)
- CELF3 (CUGBP Elav-like family member 3)
- CELF4 (CUGBP Elav-like family member 4)
- CEND1 (cell cycle exit and neuronal differentiation 1)
- CHRNB2 (cholinergic receptor nicotinic beta 2 subunit)
- CPLX2 (complexin 2)
- DISP2 (dispatched RND transporter family member 2)
- DLG4 (discs large MAGUK scaffold protein 4)
- DMRTC1 (DMRT like family C1)
- DMRTC1B (DMRT like family C1B)
- DPP6 (dipeptidyl peptidase like 6)
- DUSP26 (dual specificity phosphatase 26)
- ELAVL4 (ELAV like RNA binding protein 4)
- FAIM2 (Fas apoptotic inhibitory molecule 2)
- FBLL1 (fibrillarin like rRNA 2'-O-methyltransferase 1)
- FBXL16 (F-box and leucine rich repeat protein 16)
- FRRS1L (ferric chelate reductase 1 like)
- GABRG2 (gamma-aminobutyric acid type A receptor subunit gamma2)
- GDI1 (GDP dissociation inhibitor 1)
- GNAO1 (G protein subunit alpha o1)
- GPR162 (G protein-coupled receptor 162)
- GPRASP1 (G protein-coupled receptor associated sorting protein 1)
- GPRASP2 (G protein-coupled receptor associated sorting protein 2)
- IDS (iduronate 2-sulfatase)
- INA (internexin neuronal intermediate filament protein alpha)
- JPH4 (junctophilin 4)
- KCNQ2 (potassium voltage-gated channel subfamily Q member 2)
- KIF1A (kinesin family member 1A)
- KIF3A (kinesin family member 3A)
- MAGEE1 (MAGE family member E1)
- MAP6 (microtubule associated protein 6)
- MAPK8IP2 (mitogen-activated protein kinase 8 interacting protein 2)
- MAPRE3 (microtubule associated protein RP/EB family member 3)
- MAST1 (microtubule associated serine/threonine kinase 1)
- MPP2 (MAGUK p55 scaffold protein 2)
- MYT1L (myelin transcription factor 1 like)
- NALCN (sodium leak channel, non-selective)
- NALF1 (NALCN channel auxiliary factor 1)
- NAP1L2 (nucleosome assembly protein 1 like 2)
- NAP1L3 (nucleosome assembly protein 1 like 3)
- NAP1L5 (nucleosome assembly protein 1 like 5)
- NAPB (NSF attachment protein beta)
- NDRG4 (NDRG family member 4)
- NSG2 (neuronal vesicle trafficking associated 2)
- NYAP1 (neuronal tyrosine phosphorylated phosphoinositide-3-kinase adaptor 1)
- PAK3 (p21 (RAC1) activated kinase 3)
- PPP1R3F (protein phosphatase 1 regulatory subunit 3F)
- PSD (pleckstrin and Sec7 domain containing)
- RAB39B (RAB39B, member RAS oncogene family)
- RAB3A (RAB3A, member RAS oncogene family)
- RAB3C (RAB3C, member RAS oncogene family)
- REEP2 (receptor accessory protein 2)
- RIMS3 (regulating synaptic membrane exocytosis 3)
- RIPPLY2 (ripply transcriptional repressor 2)
- RUFY3 (RUN and FYVE domain containing 3)
- RUNDC3A (RUN domain containing 3A)
- SCAMP5 (secretory carrier membrane protein 5)
- SCN3B (sodium voltage-gated channel beta subunit 3)
- SCRT1 (scratch family transcriptional repressor 1)
- SGSM1 (small G protein signaling modulator 1)
- SLC22A17 (solute carrier family 22 member 17)
- SLC7A14 (solute carrier family 7 member 14)
- SLC8A2 (solute carrier family 8 member A2)
- SNAP91 (synaptosome associated protein 91)
- ST8SIA3 (ST8 alpha-N-acetyl-neuraminide alpha-2,8-sialyltransferase 3)
- SV2A (synaptic vesicle glycoprotein 2A)
- SVOP (SV2 related protein)
- SYN1 (synapsin I)
- SYP (synaptophysin)
- TAGLN3 (transgelin 3)
- TCEAL2 (transcription elongation factor A like 2)
- TCEAL5 (transcription elongation factor A like 5)
- TCEAL6 (transcription elongation factor A like 6)
- TERF2IP (TERF2 interacting protein)
- TLCD3B (TLC domain containing 3B)
- TMEM179 (transmembrane protein 179)
- TMEM59L (transmembrane protein 59 like)
- TSPYL4 (TSPY like 4)
- TUB (TUB bipartite transcription factor)
- UNC13A (unc-13 homolog A)
- UNC79 (unc-79 subunit of NALCN channel complex)
- UNC80 (unc-80 subunit of NALCN channel complex)
- VAMP2 (vesicle associated membrane protein 2)
- YPEL4 (yippee like 4)
- ZNF540 (zinc finger protein 540)

Gene set: RUNDC3A-AS1
